SUV39H2 (Homo sapiens): relations recorded in curated interaction databases

SUV39H2 interacts with ABL1 (IntAct) [PMID 17474147]; ACTBL2 (IntAct/BioGRID) [PMID 28514442]; AKAP9 (IntAct/BioGRID) [PMID 23455924]; AP4E1 (IntAct/BioGRID) [PMID 26186194, 28514442, 33961781]; AP4M1 (IntAct/BioGRID) [PMID 28514442, 33961781]; AP4S1 (IntAct/BioGRID) [PMID 28514442, 33961781]; APPL2 (IntAct/BioGRID) [PMID 23455924, 25416956, 31515488, 32296183]; AR (BioGRID) [PMID 28042025]; ARG1 (IntAct/BioGRID) [PMID 27705803]; BLZF1 (IntAct/BioGRID) [PMID 23455924]; C8orf74 (IntAct/BioGRID) [PMID 23455924]; CBX1 (IntAct/BioGRID) [PMID 26186194, 28514442, 33961781, 35271311]; CBX3 (BioGRID) [PMID 33961781, 34079125]; CBX5 (IntAct/BioGRID) [PMID 20562864, 25416956, 26186194, 28514442, 33961781]; CBX7 (BioGRID) [PMID 21060834]; CCT3 (IntAct/BioGRID) [PMID 27705803]; CCT4 (IntAct/BioGRID) [PMID 27705803]; CCT5 (IntAct/BioGRID) [PMID 27705803]; CCT6A (IntAct/BioGRID) [PMID 27705803]; CCT7 (IntAct/BioGRID) [PMID 27705803]; CCT8 (IntAct/BioGRID) [PMID 27705803]; CDCA4 (IntAct/BioGRID) [PMID 23455924]; CEP70 (IntAct/BioGRID) [PMID 21900206, 23455924]; CFAP100 (IntAct/BioGRID) [PMID 23455924]; CGGBP1 (IntAct/HPRD) [PMID 16169070].
SUV39H2 interacts with CHMP2B (BioGRID) [PMID 33961781]; CRK (IntAct) [PMID 17474147]; EHMT1 (IntAct/BioGRID) [PMID 26186194, 28514442, 33961781]; EHMT2 (IntAct/BioGRID) [PMID 26186194, 28514442, 33961781]; EWSR1 (IntAct/BioGRID/HPRD) [PMID 16189514]; FAM20C (IntAct/BioGRID) [PMID 21900206]; FYN (IntAct) [PMID 17474147]; GOLGA6L9 (IntAct/BioGRID) [PMID 32296183]; GRB2 (IntAct) [PMID 17474147]; GSTCD (IntAct/BioGRID) [PMID 23455924]; H3-3A (BioGRID) [PMID 36089195]; H3-3B (BioGRID) [PMID 36089195]; ID2 (IntAct/BioGRID) [PMID 23455924]; KCTD17 (IntAct/BioGRID) [PMID 23455924]; KLF3 (IntAct/BioGRID) [PMID 23455924]; KLHDC4 (IntAct/BioGRID) [PMID 23455924]; LCA5L (IntAct/BioGRID) [PMID 23455924]; LNX1 (IntAct/BioGRID) [PMID 23455924]; LRIF1 (IntAct/BioGRID) [PMID 21900206]; MAGEA11 (BioGRID) [PMID 28042025]; MCM3AP (IntAct/BioGRID) [PMID 21900206]; MRFAP1 (IntAct/BioGRID) [PMID 23455924]; MTF2 (IntAct/BioGRID) [PMID 23455924]; MYL12A (IntAct/BioGRID) [PMID 23455924]; NARS1 (BioGRID) [PMID 26186194].
SUV39H2 interacts with NCK1 (IntAct) [PMID 17474147]; NME4 (IntAct/BioGRID) [PMID 23455924]; NUMA1 (BioGRID) [PMID 35271311]; ODAD3 (IntAct/BioGRID) [PMID 23455924]; PHF19 (IntAct/BioGRID) [PMID 23455924]; PIK3R1 (IntAct) [PMID 17474147]; PLCG1 (IntAct) [PMID 17474147]; PNMA1 (IntAct/BioGRID) [PMID 25416956, 31515488]; POLR3F (IntAct/BioGRID) [PMID 23455924]; PUS7 (BioGRID) [PMID 33961781]; QRSL1 (BioGRID) [PMID 33961781]; RAB3IP (IntAct/BioGRID) [PMID 23455924]; RASSF1 (IntAct/BioGRID) [PMID 21900206, 23455924]; ROCK2 (BioGRID) [PMID 33961781]; RPL39 (IntAct/BioGRID) [PMID 27705803]; SASH1 (BioGRID) [PMID 20084102]; SH2D4A (BioGRID) [PMID 33961781]; SHC1 (IntAct/BioGRID) [PMID 21900206]; SLK (BioGRID) [PMID 33961781]; SMAD5 (BioGRID/HPRD) [PMID 15107829]; SNF8 (IntAct/BioGRID) [PMID 23455924]; SPRR2E (IntAct/BioGRID) [PMID 27705803]; TCP1 (IntAct/BioGRID) [PMID 27705803]; TTC9C (BioGRID) [PMID 33961781]; TUBA1C (IntAct/BioGRID) [PMID 27705803].
SUV39H2 interacts with UBE2V2 (IntAct/HPRD) [PMID 16169070]; VHL (BioGRID) [PMID 35205757]; WIZ (IntAct/BioGRID) [PMID 23455924]; ZNF212 (IntAct/BioGRID) [PMID 23455924]; ZNF557 (IntAct/BioGRID) [PMID 23455924]; ZNF57 (IntAct/BioGRID) [PMID 23455924]; ZNF644 (IntAct/BioGRID) [PMID 26186194, 28514442, 33961781].